Gene set: gucy2d
Species: Homo sapiens
Database: Harmonizome dataset GeneRIF Biological Term Annotations
Description: guanylate cyclase 2D, membrane (retina-specific). This gene encodes a retina-specific guanylate cyclase, which is a member of the membrane guanylyl cyclase family. Like other membrane guanylyl cyclases, this enzyme has a hydrophobic amino-terminal signal sequence followed by a large extracellular domain, a single membrane spanning domain, a kinase homology domain, and a guanylyl cyclase catalytic domain. In contrast to other membrane guanylyl cyclases, this enzyme is not activated by natriuretic peptides. Mutations in this gene result in Leber congenital amaurosis and cone-rod dystrophy-6 diseases. [provided by RefSeq, Dec 2008] (NCBI Entrez Gene Database, 3000)
Set type: biological term
Association: gene-biological term associations from literature-supported statements describing functions of genes
Measurement: association by literature curation

Genes (7):
CEP290, CRB1, RPE65, GUCY2D, AIPL1, GUCA1A, RPGRIP1
